# glial cell-neuron signaling

Organism: Homo sapiens
Source: Gene Ontology annotations
Aspect: biological process
Evidence codes: IEA electronic annotation; ISS sequence or structural similarity

Cell-cell signaling that mediates the transfer of information from a glial cell to a neuron. This signaling has been shown to be mediated by various molecules, depending on which glial cells release them, and in which tissues the signaling occurs, e.g. microglial cell-derived nerve growth factor (NGF) in the retina, or microglial cell-derived superoxide ions in the cerebellum.

Genes annotated directly (1):
- TNFRSF1B (TNF receptor superfamily member 1B): involved in, ISS (regulates neuroinflammatory response; has start location oligodendrocyte precursor cell; has end location neuron; regulates neuroinflammatory response; has start location oligodendrocyte precursor cell); IEA

Further genes annotated to more specific terms (3):
FZD1 WNT1 CTNNB1

Identifier: GO:0150098
Synonyms: glia-neuron signaling; glia-neuron signalling; glia-neurone signaling; glia-neurone signalling; glial cell- neuron signalling; glial cell-neurone signalling
Parent terms: is a cell-cell signaling
Child terms with annotated genes: astrocyte-dopaminergic neuron signaling (3)
